Organism: Homo sapiens
Source: ChEA3 tissue library, lung
Content: genes co-expressed with the factor in samples of this tissue

Co-expressed genes (300):
PRKCH, PVRIG, PYHIN1, ARHGAP25, NKG7, SKAP1, SAMD3, SH2D1A, TBX21, GZMH, CST7, PRF1, GIMAP7, AOAH, RAC2, LCK, GNG2, CD247, PTGDR, KLRK1, SASH3, ADGRG5, TRBC1, CYFIP2, DENND1C,
TOMM20P2, CDC42SE2, FASLG, CD244, TRGC2, CRTAM, PTPRCAP, GIMAP4, NFATC2, CTSW, NCR3, KLRG1, MATK, CCL4, GPR174, RHOH, CD96, RASSF5, PLEKHF1, PTPRC, LY9, RASAL3, HERPUD2, PSTPIP1, FCMR,
APOBEC3G, IL2RB, PRKCQ, SELPLG, SH2D2A, TIGIT, ARHGEF3, STAT4, SLAMF7, CD3E, PTPN4, LIME1, KLRC4, IL2RG, GZMM, RP11-23J18.1, IFITM1, DEF6, TRBC2, PTPN7, CORO1A, TRGV7, PTGER2, FYN, ABI3,
HCST, DENND2D, PPP3CC, CD48, TBC1D10C, DUSP2, IKZF1, RASSF1, ZAP70, CD8B, TRAF3IP3, IL21R, CD2, PIM1, SNAI3, MAP4K1, APBB1IP, GFI1, ITGA4, SCML4, FCRL6, CD8A, LCP1, NHERF1, RP11-75L1.2,
CXCR3, GIMAP1-GIMAP5, ITGB7, KLRC4-KLRK1, JAKMIP1, IL16, FCRL3, TRAC, INPP5D, FGD3, GZMB, ACAP1, GZMK, SP140, TAPBP, TAP1, TOX, PPP2R5C, GZMA, RP4-742C19.12, ARHGAP9, AL078584.1, SEPTIN1, SIT1, TRAT1,
PTPN22, ITGAL, ARAP2, IL27RA, ITGB2, LAG3, SLA, STK17A, RASGRP1, CLEC2D, CMC1, GNLY, TRGV9, CBLB, RP11-705C15.2, TRGV8, PIK3IP1, AC013264.1, TNFRSF1B, LSP1, GPR171, THEMIS, IGHV1OR15-1, RP11-294C11.4, P2RY10,
ARL4C, ICAM3, SNX20, KLHL28, LIMD2, GIMAP1, UBASH3A, TRGC1, ARHGAP15, S1PR5, TRGV10, BTG1, S1PR4, IPCEF1, APOBEC3C, FAM53B, RCSD1, CD3G, RP4-583P15.14, LYSMD2, PRDM1, CRLF3, RGS14, PTGER4, STK17B,
WNT1, MBP, CD69, TERF2IP, RUNX3, CLEC2B, ARHGAP30, IL10RA, GAB3, CD53, JAK3, BCL11B, CD3D, LEPROTL1, PRKACB, MYO1G, ARPC2, IL32, CD27, CEP85L, PARP8, HLA-C, ORAI1, APOBEC3H, PITPNC1,
CYTIP, CCL4L2, KLRC3, EVI2A, RNF166, RNF4, P2RY8, STK4, TNFSF8, GPR18, GPR68, ITM2A, SHISA5, SYTL3, CTC-432M15.3, ANKRD44, CALHM2, IKZF3, CCSER2, TMEM229B, ADGRE5, FTH1P22, CXCR6, ARHGDIB, PDCD1,
IGFLR1, RORA, PSMB10, KLRF1, SOCS1, TAGAP, NCR1, PEBP1P3, ARRDC5, CD37, CCL5, CIDEB, FGFBP2, GIMAP2, ABCD2, CD5, TRGV2, MAT2B, PLCL2, KMT2E, RESF1, MOB3A, HLA-A, KIR2DL4, CCR5,
CARINH, ZNF831, GNGT2, KIR3DL2, PRR5L, PNRC1, SIRPG, IFNG, ARF6, CAMK4, HCLS1, HLA-B, TNFSF14, MCUB, TRAV21, LAX1, LPXN, KIR2DL3, CMTM3, ARID5A, LITAF, GIMAP5, GPR65, ITK, CXCR4,
ZNF800, BTN3A1, NELL2, ARHGAP45, EVI2B, GABPB1, ISG20, CORO7, STK10, PPP2R2B, RINL, KLRD1, RETREG3, EMB, SARAF, CD200R1, KLF12, TRBV20-1, PAXX, PLAAT4, KLRC1, TRAV17, KRT8P34, GVINP1, SLAMF6

Transcription factor: EOMES (eomesodermin)
